# chromatin loop anchoring activity

Organism: Gallus gallus
Source: Gene Ontology annotations
Aspect: molecular function
Evidence codes: IEA electronic annotation

Bridging together two DNA loop anchors together, maintaining a chromatin loop.

Genes annotated directly (1):
- CTCF (CCCTC-binding factor): enables, IEA

Further genes annotated to more specific terms (4):
- ZIC1 (Zic family member 1)
- MSL2 (MSL complex subunit 2)
- PCBP2 (poly(rC) binding protein 2)
- AHDC1 (AT-hook DNA binding motif containing 1)

Identifier: GO:0140587
Synonyms: chromosomal loop binding; DNA loop binding
Parent terms: is a chromatin DNA binding; is a DNA-DNA tethering activity
Child terms with annotated genes: promoter-enhancer loop anchoring activity (4)
